Udp-xylose biosynthesis (UDPXYLB)
Drosophila melanogaster, FlyBase metabolic pathways

Identifier: FBgg0002054
Parent terms: subgroup of Nucleotide-sugar biosynthesis (NTSUB)

Members (3):
- sgl (sugarless)
- frc (fringe connection)
- Uxs (UDP-xylose synthase)
